Relations of Homo sapiens ID1 in curated interaction databases, through Pathway Commons

ID1 interacts with ANXA7 (BioGRID) [PMID 11278415]; APPL1 (IntAct/BioGRID) [PMID 25814554]; ASCL3 (IntAct/BioGRID) [PMID 32296183]; ASCL4 (BioGRID) [PMID 33961781]; B4GALT7 (IntAct/BioGRID) [PMID 26496610]; BUD31 (IntAct/BioGRID) [PMID 26496610]; CASK (BIND/IntAct/BioGRID/HPRD) [PMID 15694377]; CAV1 (IntAct/BioGRID) [PMID 17855368]; CCDC9 (IntAct/BioGRID) [PMID 26496610]; CD5 (BioGRID) [PMID 11123317]; CDC20 (BioGRID) [PMID 18372912]; CHAT (IntAct) [PMID 32814053]; CHD1L (IntAct/BioGRID) [PMID 26496610]; COL12A1 (IntAct/BioGRID) [PMID 26496610]; COPB1 (IntAct/BioGRID) [PMID 21988832]; DNAJC2 (IntAct/DIP) [PMID 21179169]; DNMT3L (BioGRID) [PMID 24952347]; DPF2 (IntAct/BioGRID) [PMID 26496610]; ELK1 (HPRD) [PMID 10022839, 11134340]; ELK4 (HPRD) [PMID 10022839, 11058077]; ELOC (BioGRID) [PMID 26735018]; ERP44 (IntAct/BioGRID) [PMID 26496610]; FGFR3 (IntAct) [PMID 32814053]; FOXO1 (BioGRID) [PMID 33492759]; FZR1 (BioGRID) [PMID 18372912, 35440621].
ID1 interacts with GABRR1 (BioGRID) [PMID 12175859]; GATA4 (BioGRID) [PMID 16556596]; GSN (IntAct) [PMID 32814053]; HES1 (HPRD) [PMID 11756408]; HEXIM2 (BioGRID) [PMID 33961781]; IFI16 (HPRD) [PMID 11940648]; IKBKG (IntAct/BioGRID) [PMID 20211142]; LIMK1 (IntAct) [PMID 8940095]; MKNK1 (IntAct/BioGRID) [PMID 26496610]; MPP1 (IntAct/BioGRID) [PMID 26496610]; MSGN1 (IntAct/BioGRID) [PMID 32296183]; MYC (BioGRID) [PMID 35013218, 36424410]; MYF5 (IntAct/BioGRID/HPRD) [PMID 9242638, 32296183]; MYF6 (HPRD) [PMID 9242638]; MYOD1 (BioGRID/HPRD) [PMID 1922066, 8380166, 9242638, 9528857, 10022839, 12145280 and 3 more]; MYOG (IntAct/BioGRID/HPRD) [PMID 9242638, 32296183]; NHLH2 (BioGRID) [PMID 33961781]; NKX2-5 (BioGRID) [PMID 16556596]; NR4A1 (BioGRID) [PMID 33990575]; PDLIM5 (IntAct/DIP) [PMID 16549780]; PIAS1 (IntAct/BioGRID) [PMID 26496610]; POT1 (IntAct/BioGRID) [PMID 26496610]; PPP2CA (BioGRID) [PMID 17855368]; PSMD14 (BioGRID) [PMID 35636624]; PSMD4 (IntAct/BioGRID/HPRD) [PMID 9235903, 17891176].
ID1 interacts with PSMD5 (IntAct/BioGRID) [PMID 26496610]; RASSF1 (BioGRID) [PMID 18372912]; RUNX1T1 (HPRD) [PMID 11591653]; SGF29 (BioGRID) [PMID 33961781]; SMAD3 (BioGRID) [PMID 33990575]; SMURF2 (BioGRID) [PMID 21933340, 33990575]; SPRED1 (IntAct) [PMID 32814053]; SQSTM1 (BioGRID) [PMID 29079782]; STXBP1 (IntAct/BioGRID) [PMID 26496610]; SUV39H1 (IntAct/BioGRID) [PMID 23455924]; TCF12 (IntAct/BioGRID/HPRD) [PMID 9242638, 20211142, 26496610, 32296183, 35440621]; TCF3 (IntAct/BioGRID/HPRD) [PMID 1922066, 9242638, 10915743, 11591653, 15138269, 19125693 and 4 more]; TCF4 (IntAct/BioGRID/HPRD) [PMID 9242638, 9584154, 11591653, 20231428, 21988832, 25609649 and 3 more]; THOC6 (IntAct/BioGRID) [PMID 26496610]; TRAF6 (BioGRID) [PMID 29079782]; TRIM55 (IntAct/BioGRID) [PMID 31391242]; TRIM63 (IntAct/BioGRID) [PMID 31391242]; TXNL4A (IntAct/BioGRID) [PMID 26496610]; USP10 (BioGRID) [PMID 35636624]; USP15 (IntAct/BioGRID) [PMID 26496610]; USP39 (BioGRID) [PMID 35636624]; USP7 (BioGRID) [PMID 35636624]; USP8 (BioGRID) [PMID 35636624]; VHL (BioGRID) [PMID 26735018]; WDR48 (BioGRID) [PMID 32594826].
ID1 interacts with ZC3H13 (IntAct/BioGRID) [PMID 26496610].